Relations of Homo sapiens EIF3D in MSigDB transcription factor motif sets, through Pathway Commons

EIF3D has its expression controlled by GABPB1; SP1.